# primary sex reversal

Organism: Mus musculus (genes given as human orthologs)
Source: Harmonizome dataset MPO Gene-Phenotype Associations
Set type: phenotype
Association: gene-phenotype associations from phenotyping studies of knockout mice
Measurement: association by various assays depending on phenotype

gonad type is not consistent with chromosomal sex (Mammalian Phenotype Ontology, MP_0002995)

Genes (9):
FGF9 GADD45G GATA4 MAP3K4 NR0B1 SRY TCF21 WNT4 WT1

Link: http://www.informatics.jax.org/searches/Phat.cgi?id=MP:0002995
